Organism: Homo sapiens
Source: miEAA, GO Annotations indirect mature

microRNAs (2):
- hsa-miR-92b-3p
- hsa-miR-1180-3p

microRNA set: glyoxylate reductase (NADP+) activity (GO:0030267)
